Eye Development (GO:0001654)
Homo sapiens, Enrichr library GO Biological Process 2026

Set type: genes annotated to a Gene Ontology biological process
Resource: http://www.geneontology.org/

Genes (69):
ABCB5, ADAMTS18, ATF6, BLOC1S3, BMPR1B, CACNA1C, CEP290, CHRDL1, COL5A1, COL5A2, CPAMD8, CRYBA4, DAG1, DMD, DTNB, EFEMP1, FBN1, FBN2, FOXC1, FOXE3, FREM2, FZD5, GDF3, HES5, HIPK1,
HIPK2, MAB21L1, MAB21L2, MEIS1, MEIS2, MEIS3, NEUROD4, NIPBL, PAX2, PAX6, PBX1, PBX2, PBX3, PBX4, PITX2, PRSS56, RAB18, RAB3GAP1, RBP4, RS1, SALL2, SCO2, SGCA, SGCB, SGCD,
SGCG, SH3PXD2B, SHROOM2, SIPA1L3, SIX3, SIX6, SKI, SLC39A5, SMG9, SMOC1, SNTA1, SNTB1, SOX2, SSPN, STRA6, TGFB2, TSKU, WT1, ZDHHC16
